Relations of Homo sapiens RAB11FIP1 in MSigDB transcription factor motif sets, through Pathway Commons

RAB11FIP1 has its expression controlled by AR; CEBPA; CEBPB; ELK1; MECOM; NF1.